# Attenuated familial adenomatous polyposis

Organism: Homo sapiens
Source: Orphanet rare diseases and associated genes

A mild form of familial adenomatous polyposis characterized by the presence of fewer than 100 adenomatous colonic polyps, a more proximal colonic location, a delayed age of colorectal cancer onset and a more limited expression of the extracolonic features.

Associated genes (1):
- APC (APC regulator of Wnt signaling pathway): disease-causing germline mutation(s), PMID:17489848

Identifier: ORPHA:220460
Parent terms: is a Intestinal polyposis syndrome; is a Genetic digestive tract tumor; is a Genetic intestinal polyposis
